Cucumis melo: curated Gene Ontology annotations
Source: UniProt-GOA
Evidence codes: IDA direct assay; IMP mutant phenotype; IPI physical interaction; ISS sequence or structural similarity

RNA binding (molecular function, GO:0003723)
- eIF4E (Eukaryotic translation initiation factor 4E-1): enables, IDA PMID:17026540; enables, IMP PMID:28522457

protein binding (molecular function, GO:0005515)
- eIF4E: enables, IPI with UniProtKB:A0A1S3C4H6 PMID:28522457
- eIF4G (Eukaryotic translation initiation factor 4G): enables, IPI with UniProtKB:P0DXI0 PMID:28522457

sesquiterpene synthase activity (molecular function, GO:0010334)
- B2KSJ6 (Alpha-farnesene synthase): enables, IDA PMID:18264780
- B2KSJ5 ((+)-gamma-cadinene synthase): enables, IDA PMID:18264780

translation initiation factor activity (molecular function, GO:0003743)
- eIF4E: enables, IDA PMID:17026540; enables, IMP PMID:28522457

defense response to virus (biological process, GO:0051607)
- eIF4E: involved in, IMP PMID:17026540

farnesyl diphosphate metabolic process (biological process, GO:0045338)
- B2KSJ6: involved in, IDA PMID:18264780
- B2KSJ5: involved in, IDA PMID:18264780

positive regulation of carotenoid biosynthetic process (biological process, GO:1904143)
- OR (Protein ORANGE-ORANGE, chloroplastic): involved in, IMP PMID:25754094

sesquiterpene biosynthetic process (biological process, GO:0051762)
- B2KSJ6: involved in, IDA PMID:18264780
- B2KSJ5: involved in, IDA PMID:18264780

translational initiation (biological process, GO:0006413)
- eIF4E: involved in, IDA PMID:17026540; involved in, IMP PMID:28522457

chloroplast (cellular component, GO:0009507)
- OR: located in, IDA PMID:25754094

cytoplasm (cellular component, GO:0005737)
- eIF4E: located in, ISS

nucleus (cellular component, GO:0005634)
- eIF4E: located in, ISS
